Transcription factor: ZNF594 (zinc finger protein 594)
Species: Homo sapiens
Database: ChEA3 tissue library, heart
Content: genes co-expressed with the factor in samples of this tissue

Co-expressed genes (300):
ZNF776, ZNF606, ZNF84, LRP6, ATF7IP, TOP2B, ZFYVE16, MLH3, VPS54, CSRNP3, ZNF644, CCNT2, STAG1, SF3B1, TUT4, IFT88, ZNF33A, N4BP2, NHLRC3, ZFP62, PANK3, KLF12, SMAD5, MIB1, SCAF11,
PDS5B, TIA1, ZNF518B, RBAK, WDR35, BLTP1, ZNF12, HECTD1, CENPC, ICE2, SETX, PPP1R9A, KMT5B, CCDC88A, FAM135A, FAT1, BDP1, CMTR2, DZIP3, CCDC14, RANBP2, ZNF426, ZDHHC17, ZNF480, JMJD1C,
TP53BP1, ZNF510, MPHOSPH9, PCM1, DOP1A, U2SURP, ATM, CEP162, NBAS, HECTD2, BMPR1A, ATF2, ZFP14, MATR3, ETNK1, DDX6, ANGEL2, TBC1D32, PIBF1, AASDH, PYGO1, TPR, CNTRL, SIKE1, PKN2,
ZNF254, ERCC6L2, TASOR, ATAD2B, PALS1, SENP7, PTBP2, CEP290, CDKAL1, SPIN1, RLF, APC, ARFGEF1, THAP12, CEP192, XPO1, ZNF678, RP11-437B10.1, SP4, MKLN1, GEN1, BIRC6, ICE1, RAPGEF6, ZNF451,
PDIK1L, MAP3K2, CTNNB1, ZBTB10, PTAR1, PIK3R4, DMTF1, EFCAB7, TCF12, ZSCAN12, NR2C2, THUMPD1, CEP350, USP1, ERBB4, SPG11, LATS1, MAPK8, ZNF300, ZNF33B, ELMOD2, FIGNL1, ZNF329, ZNF354C, ZNF559,
ZNF551, ZNF250, SLC60A2, ZNF17, ZNF432, ANKRD36, LTN1, CEP57, MED23, ZFX, SPEF2, ZNF627, MAN1A2, DENND4C, WDFY3, CAPN7, ADGRL3, ZNF138, CNTLN, ZNF429, NSD3, GPSM2, NUDT21, SRBD1, ATP11B,
ZSCAN30, ZNF726, SNX13, TPP2, SPICE1, SMAD2, ARL5B, PIK3C3, XRCC2, ZNF704, TBL1XR1, DCLRE1A, NPHP3, ZNF268, CHD6, MIS18BP1, PRLR, GPATCH2, SPATA7, WDR48, FAM111B, INTS2, NUP58, ZNF501, EPC2,
FREM1, DYNC2H1, MYO9A, SMARCAD1, MBD5, RBM26, FANCL, DDX17, ARID2, ZNF445, ZNF780A, TMEM106B, SETD2, MAGI3, IREB2, CEP43, RP11-213G2.3, ZBTB41, ZNF99, ZMYM1, CDK13, CNKSR3, ELF2, PURB, ZNF14,
ZNF37BP, PGBD2, RFX3, LIN54, SCAF8, ZNF562, CRNKL1, ZNF107, ZKSCAN3, NBN, SWT1, FAT4, ZNF418, OTUD3, PAN3, TMPO, NCBP1, ARHGAP12, ZNF492, NEK1, ZBTB34, ZNF91, CPSF6, UBN2, BTBD7,
PPP4R3A, ESCO1, SYDE2, ZNF431, MTMR4, UBR1, PEG3, ZNF780B, RUFY3, ZNF141, APPBP2, HACE1, SENP5, MPDZ, CLHC1, SAXO6, AGO3, TNKS, ZMYM5, LRRC40, CGGBP1, SEPSECS, DCHS2, ZMYM4, CASD1,
ADGRL2, KIAA0825, ZNF737, SEMA3D, MAP4K3, NUFIP2, TCEANC2, KIAA1143, ZNF615, QSER1, GS1-124K5.2, NRIP1, IKZF2, GPALPP1, MACF1, HNRNPH1, MMP16, KIAA1586, STK3, ZBTB33, REV3L, ULK2, ZNF772, ASPM, OGT,
RAPGEF2, MIER3, DNAH7, DNAH6, ZNF527, ZNF623, ZNF184, TBC1D31, ZNF654, RTTN, TARBP1, TRPM7, RANBP17, TTC21B, SLK, POLR2B, EMSY, ZFP82, PJA2, APAF1, ZDHHC15, ZNF226, MORC3, BCLAF1, SCYL3
